Organism: Homo sapiens
Source: miEAA, MNDR precursor

microRNAs (415):
hsa-let-7b, hsa-let-7c, hsa-let-7d, hsa-let-7e, hsa-let-7g, hsa-let-7i, hsa-mir-100, hsa-mir-106a, hsa-mir-106b, hsa-mir-107, hsa-mir-10a, hsa-mir-10b, hsa-mir-1179, hsa-mir-1180, hsa-mir-1181, hsa-mir-1183, hsa-mir-1202, hsa-mir-1207, hsa-mir-122, hsa-mir-1224, hsa-mir-1227, hsa-mir-1228, hsa-mir-1229, hsa-mir-1231, hsa-mir-1234,
hsa-mir-1236, hsa-mir-1245a, hsa-mir-1245b, hsa-mir-1246, hsa-mir-1247, hsa-mir-1249, hsa-mir-1256, hsa-mir-1258, hsa-mir-125a, hsa-mir-125b-1, hsa-mir-125b-2, hsa-mir-126, hsa-mir-1260a, hsa-mir-1266, hsa-mir-127, hsa-mir-1271, hsa-mir-1273c, hsa-mir-1275, hsa-mir-1286, hsa-mir-1287, hsa-mir-1290, hsa-mir-1293, hsa-mir-1296, hsa-mir-1297, hsa-mir-1299,
hsa-mir-1301, hsa-mir-1303, hsa-mir-1305, hsa-mir-130a, hsa-mir-130b, hsa-mir-132, hsa-mir-1322, hsa-mir-1323, hsa-mir-133b, hsa-mir-134, hsa-mir-135b, hsa-mir-136, hsa-mir-139, hsa-mir-140, hsa-mir-141, hsa-mir-142, hsa-mir-143, hsa-mir-144, hsa-mir-145, hsa-mir-1469, hsa-mir-146a, hsa-mir-146b, hsa-mir-1471, hsa-mir-147a, hsa-mir-147b,
hsa-mir-148a, hsa-mir-148b, hsa-mir-149, hsa-mir-150, hsa-mir-151a, hsa-mir-151b, hsa-mir-152, hsa-mir-154, hsa-mir-155, hsa-mir-15a, hsa-mir-15b, hsa-mir-17, hsa-mir-181c, hsa-mir-181d, hsa-mir-182, hsa-mir-1827, hsa-mir-183, hsa-mir-184, hsa-mir-185, hsa-mir-186, hsa-mir-187, hsa-mir-188, hsa-mir-18a, hsa-mir-18b, hsa-mir-1909,
hsa-mir-190a, hsa-mir-190b, hsa-mir-191, hsa-mir-1915, hsa-mir-192, hsa-mir-193a, hsa-mir-193b, hsa-mir-195, hsa-mir-196b, hsa-mir-197, hsa-mir-198, hsa-mir-199b, hsa-mir-19a, hsa-mir-200a, hsa-mir-200b, hsa-mir-200c, hsa-mir-202, hsa-mir-204, hsa-mir-205, hsa-mir-208a, hsa-mir-208b, hsa-mir-20a, hsa-mir-20b, hsa-mir-21, hsa-mir-210,
hsa-mir-211, hsa-mir-2110, hsa-mir-212, hsa-mir-214, hsa-mir-215, hsa-mir-216a, hsa-mir-216b, hsa-mir-217, hsa-mir-22, hsa-mir-221, hsa-mir-222, hsa-mir-223, hsa-mir-224, hsa-mir-2355, hsa-mir-23a, hsa-mir-23b, hsa-mir-25, hsa-mir-26b, hsa-mir-27a, hsa-mir-27b, hsa-mir-28, hsa-mir-2861, hsa-mir-296, hsa-mir-297, hsa-mir-298,
hsa-mir-299, hsa-mir-29a, hsa-mir-29c, hsa-mir-300, hsa-mir-301a, hsa-mir-301b, hsa-mir-302a, hsa-mir-302b, hsa-mir-302c, hsa-mir-302d, hsa-mir-302e, hsa-mir-302f, hsa-mir-30a, hsa-mir-30b, hsa-mir-30d, hsa-mir-30e, hsa-mir-31, hsa-mir-3148, hsa-mir-3151, hsa-mir-3163, hsa-mir-3186, hsa-mir-3196, hsa-mir-32, hsa-mir-320a, hsa-mir-320e,
hsa-mir-323a, hsa-mir-323b, hsa-mir-324, hsa-mir-325, hsa-mir-326, hsa-mir-328, hsa-mir-330, hsa-mir-331, hsa-mir-335, hsa-mir-337, hsa-mir-338, hsa-mir-339, hsa-mir-33a, hsa-mir-33b, hsa-mir-340, hsa-mir-342, hsa-mir-345, hsa-mir-346, hsa-mir-34a, hsa-mir-34b, hsa-mir-34c, hsa-mir-361, hsa-mir-362, hsa-mir-363, hsa-mir-365a,
hsa-mir-365b, hsa-mir-367, hsa-mir-369, hsa-mir-370, hsa-mir-371a, hsa-mir-372, hsa-mir-373, hsa-mir-374a, hsa-mir-374b, hsa-mir-375, hsa-mir-376b, hsa-mir-376c, hsa-mir-377, hsa-mir-378a, hsa-mir-378b, hsa-mir-378c, hsa-mir-378e, hsa-mir-378f, hsa-mir-378g, hsa-mir-378h, hsa-mir-378i, hsa-mir-379, hsa-mir-381, hsa-mir-382, hsa-mir-383,
hsa-mir-384, hsa-mir-3940, hsa-mir-409, hsa-mir-410, hsa-mir-411, hsa-mir-421, hsa-mir-422a, hsa-mir-423, hsa-mir-424, hsa-mir-425, hsa-mir-4257, hsa-mir-429, hsa-mir-4306, hsa-mir-431, hsa-mir-432, hsa-mir-433, hsa-mir-448, hsa-mir-449a, hsa-mir-449b, hsa-mir-449c, hsa-mir-450b, hsa-mir-451a, hsa-mir-451b, hsa-mir-452, hsa-mir-454,
hsa-mir-455, hsa-mir-483, hsa-mir-484, hsa-mir-485, hsa-mir-487a, hsa-mir-487b, hsa-mir-488, hsa-mir-489, hsa-mir-490, hsa-mir-491, hsa-mir-492, hsa-mir-493, hsa-mir-494, hsa-mir-495, hsa-mir-497, hsa-mir-498, hsa-mir-499a, hsa-mir-499b, hsa-mir-500a, hsa-mir-500b, hsa-mir-501, hsa-mir-502, hsa-mir-503, hsa-mir-504, hsa-mir-505,
hsa-mir-506, hsa-mir-507, hsa-mir-508, hsa-mir-510, hsa-mir-511, hsa-mir-513b, hsa-mir-513c, hsa-mir-517a, hsa-mir-517c, hsa-mir-518b, hsa-mir-518c, hsa-mir-518e, hsa-mir-518f, hsa-mir-519b, hsa-mir-519c, hsa-mir-519d, hsa-mir-519e, hsa-mir-520a, hsa-mir-520b, hsa-mir-520c, hsa-mir-520d, hsa-mir-520e, hsa-mir-520f, hsa-mir-520g, hsa-mir-520h,
hsa-mir-522, hsa-mir-523, hsa-mir-524, hsa-mir-525, hsa-mir-526b, hsa-mir-527, hsa-mir-532, hsa-mir-539, hsa-mir-542, hsa-mir-544a, hsa-mir-544b, hsa-mir-545, hsa-mir-548b, hsa-mir-548c, hsa-mir-551a, hsa-mir-552, hsa-mir-557, hsa-mir-561, hsa-mir-564, hsa-mir-567, hsa-mir-569, hsa-mir-570, hsa-mir-571, hsa-mir-572, hsa-mir-574,
hsa-mir-575, hsa-mir-577, hsa-mir-582, hsa-mir-583, hsa-mir-584, hsa-mir-589, hsa-mir-590, hsa-mir-591, hsa-mir-592, hsa-mir-593, hsa-mir-595, hsa-mir-596, hsa-mir-598, hsa-mir-599, hsa-mir-600, hsa-mir-601, hsa-mir-602, hsa-mir-603, hsa-mir-605, hsa-mir-608, hsa-mir-610, hsa-mir-611, hsa-mir-612, hsa-mir-614, hsa-mir-615,
hsa-mir-616, hsa-mir-617, hsa-mir-619, hsa-mir-621, hsa-mir-622, hsa-mir-624, hsa-mir-625, hsa-mir-627, hsa-mir-628, hsa-mir-629, hsa-mir-630, hsa-mir-632, hsa-mir-633, hsa-mir-635, hsa-mir-636, hsa-mir-637, hsa-mir-638, hsa-mir-640, hsa-mir-641, hsa-mir-642a, hsa-mir-642b, hsa-mir-646, hsa-mir-647, hsa-mir-648, hsa-mir-650,
hsa-mir-652, hsa-mir-654, hsa-mir-655, hsa-mir-657, hsa-mir-658, hsa-mir-659, hsa-mir-660, hsa-mir-661, hsa-mir-662, hsa-mir-663a, hsa-mir-663b, hsa-mir-668, hsa-mir-671, hsa-mir-675, hsa-mir-708, hsa-mir-711, hsa-mir-718, hsa-mir-744, hsa-mir-758, hsa-mir-760, hsa-mir-765, hsa-mir-766, hsa-mir-767, hsa-mir-769, hsa-mir-873,
hsa-mir-874, hsa-mir-885, hsa-mir-922, hsa-mir-92b, hsa-mir-93, hsa-mir-933, hsa-mir-935, hsa-mir-938, hsa-mir-942, hsa-mir-944, hsa-mir-95, hsa-mir-96, hsa-mir-98, hsa-mir-99a, hsa-mir-99b

microRNA set: Nevus pigmented
